regulation of dense core granule transport (GO:1904809)
Caenorhabditis elegans, WormEnrichr library GO Biological Process AutoRIF

Set type: genes linked to the term through PubMed papers that mention both

Genes (10):
algn-8, apy-1, mig-23, ntp-1, ric-19, snb-1, sur-6, syx-4, tbc-8, uda-1
